Organism: Homo sapiens
Source: Harmonizome dataset Reactome Pathways 2024
Set type: pathway
Association: protein-pathway associations from curated pathways
Measurement: association by literature curation

Genes (77):
- ACTB (actin beta)
- ACTG1 (actin gamma 1)
- ATP2B1 (ATPase plasma membrane Ca2+ transporting 1)
- ATP2B2 (ATPase plasma membrane Ca2+ transporting 2)
- BSN (bassoon presynaptic cytomatrix protein)
- CABP1 (calcium binding protein 1)
- CABP2 (calcium binding protein 2)
- CACNA1D (calcium voltage-gated channel subunit alpha1 D)
- CACNA2D2 (calcium voltage-gated channel auxiliary subunit alpha2delta 2)
- CACNB2 (calcium voltage-gated channel auxiliary subunit beta 2)
- CAPZA1 (capping actin protein of muscle Z-line subunit alpha 1)
- CAPZA2 (capping actin protein of muscle Z-line subunit alpha 2)
- CAPZB (capping actin protein of muscle Z-line subunit beta)
- CASK (calcium/calmodulin dependent serine protein kinase)
- CDH23 (cadherin related 23)
- CHRNA10 (cholinergic receptor nicotinic alpha 10 subunit)
- CHRNA9 (cholinergic receptor nicotinic alpha 9 subunit)
- CIB2 (calcium and integrin binding family member 2)
- CLIC5 (CLIC family member 5)
- CTBP2 (C-terminal binding protein 2)
- DNAJC5 (DnaJ heat shock protein family (Hsp40) member C5)
- EPB41L1 (erythrocyte membrane protein band 4.1 like 1)
- EPB41L3 (erythrocyte membrane protein band 4.1 like 3)
- EPS8 (EGFR pathway substrate 8, signaling adaptor)
- EPS8L2 (EPS8 signaling adaptor L2)
- ESPN (espin)
- ESPNL (espin like)
- EZR (ezrin)
- FSCN2 (fascin actin-bundling protein 2, retinal)
- GRXCR1 (glutaredoxin and cysteine rich domain containing 1)
- GRXCR2 (glutaredoxin and cysteine rich domain containing 2)
- GSN (gelsolin)
- KCNMA1 (potassium calcium-activated channel subfamily M alpha 1)
- KCNMB1 (potassium calcium-activated channel subfamily M regulatory beta subunit 1)
- KCNN2 (potassium calcium-activated channel subfamily N member 2)
- KCNQ4 (potassium voltage-gated channel subfamily Q member 4)
- LHFPL5 (LHFPL tetraspan subfamily member 5)
- LRRC52 (leucine rich repeat containing 52)
- MPP1 (MAGUK p55 scaffold protein 1)
- MSN (moesin)
- MYH9 (myosin heavy chain 9)
- MYO15A (myosin XVA)
- MYO1C (myosin IC)
- MYO3A (myosin IIIA)
- MYO3B (myosin IIIB)
- MYO7A (myosin VIIA)
- OTOF (otoferlin)
- OTOG (otogelin)
- OTOGL (otogelin like)
- PCDH15 (protocadherin related 15)
- PCLO (piccolo presynaptic cytomatrix protein)
- PJVK (pejvakin)
- PLS1 (plastin 1)
- RAB3A (RAB3A, member RAS oncogene family)
- RDX (radixin)
- RIPOR2 (RHO family interacting cell polarization regulator 2)
- SLC17A8 (solute carrier family 17 member 8)
- SLC26A5 (solute carrier family 26 member 5)
- SNAP25 (synaptosome associated protein 25)
- SPTAN1 (spectrin alpha, non-erythrocytic 1)
- SPTBN1 (spectrin beta, non-erythrocytic 1)
- STRC (stereocilin)
- STX1A (syntaxin 1A)
- SYN1 (synapsin I)
- SYP (synaptophysin)
- TMC1 (transmembrane channel like 1)
- TMC2 (transmembrane channel like 2)
- TMIE (transmembrane inner ear)
- TPRN (taperin)
- TRIOBP (TRIO and F-actin binding protein)
- TWF1 (twinfilin actin binding protein 1)
- TWF2 (twinfilin actin binding protein 2)
- USH1C (USH1 protein network component harmonin)
- USH1G (USH1 protein network component sans)
- VAMP2 (vesicle associated membrane protein 2)
- WHRN (whirlin)
- XIRP2 (xin actin binding repeat containing 2)

Gene list: Sensory processing of sound
Link: https://reactome.org/PathwayBrowser/#/R-HSA-9659379
